# PYRONIN Y

Organism: Homo sapiens
Source: Probes & Drugs

Targets (4):
- APAF1 (apoptotic peptidase activating factor 1): biochemical pActivity 4.39
- L3MBTL1 (L3MBTL histone methyl-lysine binding protein 1): biochemical pActivity 4.4
- TGR: biochemical pActivity 4.25
- USP2 (ubiquitin specific peptidase 2): biochemical pActivity 4.95
